Organism: Homo sapiens
Source: Probes & Drugs

Targets (17):
- ADRA1A (adrenoceptor alpha 1A): biochemical pActivity 6.05
- ADRA1B (adrenoceptor alpha 1B): biochemical pActivity 6.05
- ADRA1D (adrenoceptor alpha 1D): agonist, partial agonist; biochemical pActivity 6.2
- ADRA2A (adrenoceptor alpha 2A): biochemical pActivity 7.23; cellular pActivity 7.23
- ADRA2B (adrenoceptor alpha 2B): biochemical pActivity 6.14; cellular pActivity 6.14
- ADRA2C (adrenoceptor alpha 2C): agonist; biochemical pActivity 6.33; cellular pActivity 6.33
- AMPC: biochemical pActivity 4.1
- CHRM1 (cholinergic receptor muscarinic 1): biochemical pActivity 4.9
- CYP1A2 (cytochrome P450 family 1 subfamily A member 2): biochemical pActivity 4.7
- CYP2D6 (cytochrome P450 family 2 subfamily D member 6 (gene/pseudogene)): biochemical pActivity 4.95
- HSD17B10 (hydroxysteroid 17-beta dehydrogenase 10): biochemical pActivity 4.4
- HTR1A (5-hydroxytryptamine receptor 1A): biochemical pActivity 7.46
- LMNA (lamin A/C): biochemical pActivity 7.25
- NISCH (nischarin): biochemical pActivity 7.7; cellular pActivity 5.76
- THPO (thrombopoietin): biochemical pActivity 4.6
- THRB (thyroid hormone receptor beta): biochemical pActivity 4.45
- TSHR (thyroid stimulating hormone receptor): biochemical pActivity 4.4

Compound: CIRAZOLINE
